tryptophan-tRNA ligase activity
Pseudomonas aeruginosa PAO1, Gene Ontology annotations

Catalysis of the reaction: ATP + L-tryptophan + tRNA(Trp) = AMP + diphosphate + L-tryptophanyl-tRNA(Trp).

Identifier: GO:0004830
Synonyms: tryptophanyl-tRNA synthetase activity
Parent terms: is a aminoacyl-tRNA ligase activity
Aspect: molecular function
Evidence codes: IBA biological aspect of ancestor; IEA electronic annotation

Genes annotated directly (1):
- trpS (tryptophan--tRNA ligase): enables, IEA; IBA
